Organism: Drosophila melanogaster
Source: FlyEnrichr library GO Biological Process 2018
Set type: genes annotated to a Gene Ontology biological process

Genes (11):
Cln3, cm, dor, g, Hs3st-B, Mitf, or, rb, spin, TER94, Vps11

Gene list: lytic vacuole organization (GO:0080171)
